# AMITHIOZONE

Organism: Homo sapiens
Source: DSigDB
Evidence: text mining of abstracts

Genes named with it (4):
- CDT1 (chromatin licensing and DNA replication factor 1): PMID 22426010, 22426010, 24800945, 24800945, 24800945
- TYR (tyrosinase): PMID 20967897, 21062043, 21777998, 24120880, 22785266
- NLN (neurolysin): PMID 24564425, 24900494, 20089402, 23540644, 20933415
- APP (amyloid beta precursor protein): PMID 24900494, 20089402, 23540644, 20933415, 24146999
